Set: autophagosome organization
Species: Homo sapiens
Database: Harmonizome dataset GO Biological Process Annotations 2023
Link: http://amigo.geneontology.org/amigo/term/GO_1905037
Set type: biological process
Association: gene-biological process associations from curated gene annotations
Measurement: association by literature curation

Genes (62):
AMBRA1, AP4M1, ATG101, ATG12, ATG13, ATG14, ATG16L1, ATG16L2, ATG2A, ATG2B, ATG3, ATG5, ATG7, ATG9A, ATG9B, ATP13A2, ATP2A2, BECN1, BECN2, DNAJC16, ELAPOR1, EMC6, GABARAP, GABARAPL1, GABARAPL2,
GABARAPL3, IRGM, MAP1LC3A, MAP1LC3B, MAP1LC3B2, MAP1LC3C, NSFL1C, PACS2, PIK3C3, RAB19, RAB1A, RAB1B, RAB23, RAB35, RAB43, RAB7A, RB1CC1, RUFY4, SPG11, STING1, STX12, TMEM41B, TP53INP1, TP53INP2, UBQLN1,
UBQLN2, UBXN2A, UBXN2B, ULK1, ULK2, ULK3, VMP1, WDR45, WDR45B, WIPI1, WIPI2, ZFYVE26
